Gene list: Bacillus thuringiensis toxin hypersensitive WBPhenotype:0002057
Species: Caenorhabditis elegans
Database: WormEnrichr library RNAi Phenotypes WormBase 2018
Set type: genes associated with a phenotype

Genes (119):
hpo-19, kgb-1, hpo-25, cdk-8, ZK809.8, acs-20, gpaa-1, hpo-30, arx-5, ger-1, T10C6.7, egl-8, hpo-27, cab-1, syx-17, algn-13, hpo-2, cytb-5.1, wip-1, hpo-10, hpo-18, srg-60, epg-4, kqt-3, sphk-1,
hpo-28, tat-4, exoc-8, wdr-20, glr-4, C16D2.1, mdh-1, spcs-2, prx-6, hpo-29, srw-43, pnk-1, srw-71, ins-19, algn-14, unc-50, cap-1, nsy-1, prx-19, pigk-1, hpo-13, hpo-15, shw-3, hpo-35, srg-59,
pigs-1, Y41D4B.15, sec-8, ttm-5, figl-1, hpo-36, ntl-4, hpo-39, F28B1.2, hpo-40, hpo-8, oac-29, ifo-1, hpo-34, hpo-11, srg-45, cogc-1, acs-1, osr-1, scav-4, hpo-26, herc-1, mab-31, ins-31, ccr-4,
obr-1, let-60, lgc-54, hpo-38, hpo-7, col-150, mys-1, hpo-9, prx-2, npl-4.1, nck-1, kin-18, mca-1, dpm-3, hipr-1, cgp-1, vps-20, hpo-6, hpo-33, T05H4.4, hpo-32, cgt-3, F59B1.8, unc-43, kgb-2,
npl-4.2, tir-1, nhr-127, dve-1, lap-1, fos-1, hpo-31, srw-100, jun-1, phkg-1, alg-5, pigw-1, bath-44, arx-7, hpo-12, arx-3, F54B11.11, mek-1, gck-3
